# PMC9176118-JHA2-3-184-s001.docx-0-CTCF CTCF

Organism: Homo sapiens
Source: Enrichr library Rummagene transcription factors
Set type: gene sets mined from supplementary tables of open-access papers
Resource: https://rummagene.com/

Genes (17):
ETNK1, DNM2, CUX1, FAM47C, FAM47A, EED, FAM47B, DAXX, EGFR, ETV6, DNMT3A, ELANE, FAM47DP, DNMT1, EP300, DDX41, EZH2

Study: PMC9176118
